16484322-SuppTable2
Homo sapiens, Harmonizome dataset GeneSigDB Published Gene Signatures

Study: PMID:16484322
Link: http://genesigdb.org/genesigdb/signaturedetail.jsp?signatureId=16484322-SuppTable2
Set type: PubMedID
Association: gene-PubMedID associations by PubMedID of publication reporting gene signature
Measurement: association by data aggregation

Genes (277):
ABCB8 ACOX1 ADAMTS10 ADAMTS4 AGRN AK4 ALDH9A1 ALDOB ANAPC4 AP3S1 APEX1 APRT ARPC1A ARPC1B ARPC3 ASAH1 ASXL2 ATF7IP ATP11A ATP1B1 ATP6V0C ATPAF2 AUP1 B2M BACE1
BLVRB BMPR1A BRCA2 C1RL CABIN1 CACNA1D CAMK1 CAPG CCAR1 CCNE1 CCT2 CCT4 CCT5 CDC50B CDK8 CERK CHIC2 CHST12 CLCN3 CLNS1A CNIH1 CNNM2 COL23A1 CRB3 CREG1
CTSB CTSL CTTN CXXC5 DCBLD2 DDX54 DENR DNAJA3 DNAJC11 DOCK9 DRD3 DTNB DTNBP1 DTX2 EBNA1BP2 EEF1B2 EEF1D EIF2S2 ELAC2 ELP5 ESD ESRRA EXTL3 EYA3 FASN
FBXW11 FEM1B FKBP5 FLNB FMNL2 G6PC3 GLDC GLG1 GLMN GOLGA4 GPC3 GPD2 GPIHBP1 GPKOW GSTO1 GTPBP4 GUSB HDC HEXA HIF1A HLA-A HMGCL HMOX2 HPS4 HSD17B12
HSD17B4 HSPA14 IER3 IFNAR1 IGBP1 IGF2BP3 IPO7 ITGAV ITGB1 ITGB5 KAT14 KAT7 KLF4 LAMP1 LGMN LIMK1 LITAF LRP10 LRP2 LRRC27 LSM2 LUC7L LUC7L2 LY6G6C MAP1LC3A
MAP2K1 MAPT MARS1 MC2R MCFD2 MDN1 MFGE8 MKRN1 MMP23B MNAT1 MRPL15 MRPL20 MRPL49 MRPL52 MRPL58 MRPL9 MRPS10 MSMO1 MTDH MYC MYO10 MYO1C NCOR2 NDUFAF1 NDUFS2
NECTIN1 NECTIN3 NFKBIA NFYC NKX1-1 NLK NOMO1 NPC2 NPM1 NSF ODC1 OSTF1 P3H3 P4HB PABPC4 PAPSS1 PARP8 PCOLCE PCYOX1 PDCD4 PDE2A PDK3 PEMT PGM1 PHF3
PICALM PIGQ PITRM1 PKIG PKM PKP2 POFUT2 POLR3F POP1 POR PPFIBP1 PPM1A PPP2R2D PRDM10 PRKAB1 PRKAR1A PRKAR2B PRKCZ PRKX PRUNE1 PSMD4 PSMD8 PTPRS PTTG1IP PVR
PYCARD PYGL RAP1B RCE1 RCN1 RGMB RNF141 RNF166 RNF34 RPL10 RPL15 RPL7L1 RPN1 RPN2 RPS6KA3 RRM2 RTN4 SAT1 SCMH1 SDC3 SERPINB9 SH3BGRL2 SH3D19 SIPA1L2 SLC22A5
SLC2A3 SLC31A1 SLC4A7 SMOX SMTN SNAPC2 SOAT1 SOCS3 SOX15 SSBP3 SSH2 STAM2 STARD13 STMN3 STRAP SYNCRIP SYNGR1 SYT1 TALDO1 TCF12 TDO2 TES TFRC TIA1 TM9SF2
TMSB10 TNC TPK1 TRIP12 TRPM7 TULP3 TUSC3 UBE2G1 USF2 USP34 VBP1 VCP VRK3 WDFY3 WDHD1 WDR26 WWP1 WWTR1 XPNPEP1 XPO1 XPOT XYLT2 YWHAQ ZFYVE21 ZNF25
ZNF638 ZNF639
